# tuberous sclerosis 1

Organism: Mus musculus
Source: Alliance of Genome Resources disease annotations
Evidence codes: IEA electronic annotation

A tuberous sclerosis that is characterized by hamartomas in multiple organ systems and has material basis in heterozygous mutation in the TSC1 gene on chromosome 9q34.

Associated genes (1):
- Tsc1 (TSC complex subunit 1): implicated via orthology, IEA based on TSC1 (Hsa)

Identifier: DOID:0080324
Synonyms: TSC1
Parent terms: is a tuberous sclerosis
